Intravascular large B-cell lymphoma ORPHA:98839
Homo sapiens, Enrichr library Orphanet Augmented 2021

Set type: genes associated with a disease
Resource: http://www.orphadata.org/

Genes (102):
- CYTH1 (cytohesin 1)
- ANKRD44 (ankyrin repeat domain 44)
- SNX20 (sorting nexin 20)
- NCF1 (neutrophil cytosolic factor 1)
- CD53 (CD53 molecule)
- ITGB2 (integrin subunit beta 2)
- NCKAP1L (NCK associated protein 1 like)
- ARHGAP25 (Rho GTPase activating protein 25)
- ITGAL (integrin subunit alpha L)
- CD48 (CD48 molecule)
- TLR1 (toll like receptor 1)
- PIK3IP1 (phosphoinositide-3-kinase interacting protein 1)
- LCP2 (lymphocyte cytosolic protein 2)
- GPR65 (G protein-coupled receptor 65)
- SASH3 (SAM and SH3 domain containing 3)
- IL16 (interleukin 16)
- MNDA (myeloid cell nuclear differentiation antigen)
- TYROBP (transmembrane immune signaling adaptor TYROBP)
- DPEP2 (dipeptidase 2)
- PLEK (pleckstrin)
- RCSD1 (RCSD domain containing 1)
- WDFY4 (WDFY family member 4)
- TNFSF8 (TNF superfamily member 8)
- PARVG (parvin gamma)
- GIMAP8 (GTPase, IMAP family member 8)
- LY86 (lymphocyte antigen 86)
- GIMAP6 (GTPase, IMAP family member 6)
- TAGAP (T cell activation RhoGTPase activating protein)
- SIGLEC9 (sialic acid binding Ig like lectin 9)
- FGR (FGR proto-oncogene, Src family tyrosine kinase)
- CD5 (CD5 molecule)
- GIMAP7 (GTPase, IMAP family member 7)
- FGL2 (fibrinogen like 2)
- LAPTM5 (lysosomal protein transmembrane 5)
- NCF4 (neutrophil cytosolic factor 4)
- CYLD (CYLD lysine 63 deubiquitinase)
- DOCK8 (dedicator of cytokinesis 8)
- BIN2 (bridging integrator 2)
- HAVCR2 (hepatitis A virus cellular receptor 2)
- CSF2RB (colony stimulating factor 2 receptor subunit beta)
- ALOX5AP (arachidonate 5-lipoxygenase activating protein)
- CTSS (cathepsin S)
- LSP1 (lymphocyte specific protein 1)
- HECA (HECA ribonucleoprotein granule regulator)
- NCF1B (neutrophil cytosolic factor 1B (pseudogene))
- FCGR3A (Fc gamma receptor IIIa)
- ARHGAP9 (Rho GTPase activating protein 9)
- LILRB2 (leukocyte immunoglobulin like receptor B2)
- CYBB (cytochrome b-245 beta chain)
- JAML (junction adhesion molecule like)
- AOAH (acyloxyacyl hydrolase)
- BCL2 (BCL2 apoptosis regulator)
- EVI2A (ecotropic viral integration site 2A)
- ARHGAP30 (Rho GTPase activating protein 30)
- LRRC25 (leucine rich repeat containing 25)
- MPEG1 (macrophage expressed 1)
- CD84 (CD84 molecule)
- CX3CR1 (C-X3-C motif chemokine receptor 1)
- FCGR2B (Fc gamma receptor IIb)
- LILRA1 (leukocyte immunoglobulin like receptor A1)
- AKNA (AT-hook transcription factor)
- PTPRC (protein tyrosine phosphatase receptor type C)
- HCK (HCK proto-oncogene, Src family tyrosine kinase)
- TLR8 (toll like receptor 8)
- P2RY13 (purinergic receptor P2Y13)
- PSTPIP1 (proline-serine-threonine phosphatase interacting protein 1)
- CYTH4 (cytohesin 4)
- IGSF6 (immunoglobulin superfamily member 6)
- CLEC7A (C-type lectin domain containing 7A)
- GIMAP1 (GTPase, IMAP family member 1)
- ITGAM (integrin subunit alpha M)
- CYTIP (cytohesin 1 interacting protein)
- EVI2B (ecotropic viral integration site 2B)
- IL10RA (interleukin 10 receptor subunit alpha)
- GIMAP5 (GTPase, IMAP family member 5)
- SPI1 (Spi-1 proto-oncogene)
- CCR1 (C-C motif chemokine receptor 1)
- VNN2 (vanin 2)
- SLA (Src like adaptor)
- MS4A7 (membrane spanning 4-domains A7)
- BCL6 (BCL6 transcription repressor)
- C1orf162 (chromosome 1 open reading frame 162)
- FCGR2C (Fc gamma receptor IIc (gene/pseudogene))
- APBB1IP (amyloid beta precursor protein binding family B member 1 interacting protein)
- CARINH (colitis associated IRF1 antisense regulator of intestinal homeostasis)
- PLXNC1 (plexin C1)
- FGD2 (FYVE, RhoGEF and PH domain containing 2)
- CSF3R (colony stimulating factor 3 receptor)
- MYO1F (myosin IF)
- RIPOR2 (RHO family interacting cell polarization regulator 2)
- ITGAX (integrin subunit alpha X)
- P2RY14 (purinergic receptor P2Y14)
- CREBRF (CREB3 regulatory factor)
- CCR5 (C-C motif chemokine receptor 5)
- ZNF831 (zinc finger protein 831)
- PECAM1 (platelet and endothelial cell adhesion molecule 1)
- TLR2 (toll like receptor 2)
- GIMAP4 (GTPase, IMAP family member 4)
- PNRC1 (proline rich nuclear receptor coactivator 1)
- MS4A14 (membrane spanning 4-domains A14)
- LAIR1 (leukocyte associated immunoglobulin like receptor 1)
- IKZF1 (IKAROS family zinc finger 1)
